# Levallorphan Action Pathway

Organism: Mus musculus
Source: SMPDB, Enrichment Map gene sets
Note: members projected from human orthologs

Genes (25):
- Adra1a (adrenergic receptor, alpha 1a)
- Atp1a1 (ATPase, Na+/K+ transporting, alpha 1 polypeptide)
- Atp1a2 (ATPase, Na+/K+ transporting, alpha 2 polypeptide)
- Atp1a3 (ATPase, Na+/K+ transporting, alpha 3 polypeptide)
- Atp1b1 (ATPase, Na+/K+ transporting, beta 1 polypeptide)
- Atp1b2 (ATPase, Na+/K+ transporting, beta 2 polypeptide)
- Atp1b3 (ATPase, Na+/K+ transporting, beta 3 polypeptide)
- Cacna1a (calcium channel, voltage-dependent, P/Q type, alpha 1A subunit)
- Cacna2d2 (calcium channel, voltage-dependent, alpha 2/delta subunit 2)
- Cacnb1 (calcium channel, voltage-dependent, beta 1 subunit)
- Chrna4 (cholinergic receptor, nicotinic, alpha polypeptide 4)
- Chrnb2 (cholinergic receptor nicotinic beta 2 subunit)
- Drd1 (dopamine receptor D1)
- Grin1 (glutamate receptor, ionotropic, NMDA1 (zeta 1))
- Grin2a (glutamate receptor, ionotropic, NMDA2A (epsilon 1))
- Htr1a (5-hydroxytryptamine (serotonin) receptor 1A)
- Kcnd2 (potassium voltage-gated channel, Shal-related family, member 2)
- Oprm1 (opioid receptor, mu 1)
- Pcsk2 (proprotein convertase subtilisin/kexin type 2)
- Pomc (pro-opiomelanocortin-alpha)
- Scn10a (sodium channel, voltage-gated, type X, alpha)
- Scn1b (sodium channel, voltage-gated, type I, beta)
- Slc6a2 (solute carrier family 6 (neurotransmitter transporter, noradrenalin), member 2)
- Slc6a3 (solute carrier family 6 (neurotransmitter transporter, dopamine), member 3)
- Slc6a4 (solute carrier family 6 (neurotransmitter transporter, serotonin), member 4)

Identifier: SMP0000683
